Transcription factor: AEBP2 (AE binding protein 2)
Species: Homo sapiens
Database: ChEA3 tissue library, muscle
Content: genes co-expressed with the factor in samples of this tissue

Co-expressed genes (300):
SPATA6, UBXN7, SP3, SMC6, TEX10, PDS5A, PDZD8, ARID4B, PDS5B, VIRMA, LATS1, LRRC58, AQR, ATP11B, TASOR, TLK1, ACAP2, AHI1, RBM39, CNTLN, MIS18BP1, PKN2, CCP110, MOB1A, WAPL,
CCNT1, ZNF451, CTDSPL2, SMAD5, SREK1, ZZZ3, ZNF654, THOC2, DNAJB14, QSER1, RBM27, PHF14, TRMT5, NPAT, GCC2, RLIM, AHCTF1, CEP97, MON2, NUFIP2, BRWD3, PPM1D, DHX36, ZMYM1, NIPBL,
BRAF, BBX, CDC73, ARID4A, ATF2, PAPOLG, DCAF17, CEP162, TBC1D12, FER, NSD3, S100PBP, PHIP, BOD1L1, ROCK1, ZNHIT6, CCNT2, SCLT1, PUM2, PRKD3, RSF1, CNTRL, BAZ1B, PAXIP1, ZNF292,
CEP78, NFXL1, SIN3A, SACM1L, PRP4K, ZC3H11A, BDP1, CEP135, REV3L, PIK3C3, PTPN2, TOPORS, BCLAF1, MAN1A2, PAPOLA, SENP1, ZBTB41, NFAT5, WRN, SUZ12, CHD1, ZNF260, CRLF3, SBNO1, NPHP3,
OTULIN, SYNCRIP, CEP290, MIER1, CEP295, TPR, GDAP2, QTRT2, TAF2, PRKD1, KATNBL1, CCDC14, DIS3, ZNF207, GMPS, MAGI3, APPBP2, TRPM7, VPS54, RAB22A, CWC22, RLF, PBRM1, ATAD5, SMC5,
ZNF624, MCM9, ZFC3H1, CDC42BPA, CPLANE1, PHF3, TTLL7, TCF12, GEN1, FUBP1, IPMK, RO60, PHLPP2, PTAR1, TBC1D15, DCAF16, RTKN2, IRAK4, AKAP11, SUDS3, AFF4, SMARCA5, CSNK1G3, DMTF1, PPP4R3A,
RAPGEF6, PPP4R3B, WDR75, KBTBD6, DDX10, C2CD5, ZNF559, SRPK2, STX6, TENT4B, SMARCAD1, ZNF136, POT1, KCTD3, NBPF9, CHD9, LIN54, RBM26, MAP3K2, ANKRD17, PWWP2A, ZKSCAN1, MRE11, SPICE1, CNOT6L,
ZNF326, SBF2, ZGRF1, PRPF40A, POLI, ZSCAN12, NF1, CFAP97, APAF1, CPSF6, TRIM33, CEPT1, PIKFYVE, HELLS, GABPA, TENT2, DCP2, KDM5A, SECISBP2L, PLEKHA3, ETNK1, EPC2, UTP23, SENP6, CDK13,
ZBTB24, DDX55, MKLN1, ANGEL2, C5, ZBTB35, KMT2E, PTPRG, GOLGB1, BAZ1A, ATM, ZNF121, PAN3, RSBN1L, CREB1, ELF1, SPART, GATC, PTBP3, ZBTB11, TTC3, PPIG, GPATCH11, U2SURP, USP37,
ERCC6L2, SCAF11, FAM133B, CAND1, ITCH, ZNF616, KIF20B, CEP57L1, RUFY2, CCDC88A, KLHL15, CENPC, PMS1, TMEM170A, XPO1, AGO3, INTS6, PCNX4, RSPRY1, PRRC2C, ZC3HAV1L, MED17, RBAK, POFUT3, FAM111A,
RAB11FIP2, RAD51B, SOCS4, AKAP10, HNRNPU, TRIM59, RBPJ, DCLRE1C, DDX52, GNAI3, ADAT2, MAN2A1, ZNF800, GLCE, USP34, TTC14, SRGAP2C, DDX6, NUP155, WAC, PAXBP1, ATR, FNDC3A, PARP8, G2E3,
CDK12, KIF15, FOXN2, TFPI, PHC3, SRBD1, CNOT2, POLK, DHX15, PIBF1, ALMS1, ZHX1, GAS2L3, EIF2AK2, ANKRD36B, ZKSCAN8, VPS4B, ZNF184, EYA3, SMC3, TGS1, LIN7C, ZDHHC17, TBCK, HEATR1
